Irf1 (interferon regulatory factor 1)
Rattus norvegicus, TransmiR v3, literature

Activated microRNAs (1):
- rno-mir-16: CRL-1764, ChIP; PMID 37098476
